negative regulation of cell differentiation (GO:0045596)
Danio rerio, FishEnrichr library GO Biological Process 2018

Set type: genes annotated to a Gene Ontology biological process

Genes (16):
llgl2, irf4a, skor1a, skor1b, hoxc9a, cisha, skor2, skib, nfkbiaa, riox1, smyd5, skia, foxl2a, foxl2b, skila, skilb
